Phenotype: normal cellular 1-IP7 level
Species: Schizosaccharomyces pombe
Database: PomBase single-locus phenotype annotations
Description: A cell phenotype observed in the vegetative growth phase of the life cycle in which the amount of 1-diphospho-1D-myo-inositol 2,3,4,5,6-pentakisphosphate (1-IP7) is normal (i.e. indistinguishable from wild type).
Identifier: FYPO:0008286
Parent terms: is a normal cellular myo-inositol level

Genes whose perturbation gives this phenotype (1):
- siw14 (inositol pyrophosphatase Siw14): siw14delta (deletion, Substance quantification) PMID:38940614
